Structure: rhombomere 3 roof plate
Species: Mus musculus
Database: Alliance of Genome Resources curated wild-type expression
Identifier: EMAPA:16491
Parent terms: is a rhombomere roof plate; part of rhombomere 3
Aspect: anatomical structure

Genes expressed here (1):
- Erbb4 (erb-b2 receptor tyrosine kinase 4): (TS16, RNA in situ) PMID:10588865
